Phenotype: sensitive to potassium chloride (part 3 of 3)
Species: Schizosaccharomyces pombe
Database: PomBase single-locus phenotype annotations
Description: A phenotype observed in the vegetative growth phase of the life cycle in which cells show increased sensitivity to potassium chloride. Cells stop growing (and may die) at a concentration of potassium chloride that allows wild type cells to grow.
Identifier: FYPO:0001214
Synonyms: hypersensitive to potassium chloride; sensitive to KCl; sensitive to potassium chloride during vegetative growth
Parent terms: is a increased sensitivity to chemical during vegetative growth

Genes whose perturbation gives this phenotype, continued:
- sck1: sck1delta (deletion, cell growth assay) PMID:37787768
- sck2 (serine/threonine protein kinase S6K family Sck2): sck2delta (deletion, cell growth assay) PMID:15821139
- scs2: scs2delta (deletion, cell growth assay) PMID:37787768
- scs7: scs7delta (deletion, cell growth assay) PMID:37787768
- sdc1: sdc1delta (deletion, cell growth assay) PMID:37787768
- sde2: sde2delta (deletion, cell growth assay) PMID:37787768
- sdg1: sdg1delta (deletion, cell growth assay) PMID:37787768
- sdh2: sdh2delta (deletion, cell growth assay) PMID:37787768
- sdh3: sdh3delta (deletion, cell growth assay) PMID:37787768
- sdo1 (SBDS family ribosome maturation protein Sdo1): sdo1delta (deletion, cell growth assay) PMID:37787768
- sec28: sec28delta (deletion, cell growth assay) PMID:37787768
- sec65: sec65delta (deletion, cell growth assay) PMID:37787768
- sec67 (translocation subcomplex subunit Sec72): sec67delta (deletion, cell growth assay) PMID:37787768
- sec72: sec72delta (deletion, cell growth assay) PMID:37787768
- sec73: sec73delta (deletion, cell growth assay) PMID:37787768
- sep1 (DNA-binding forkhead transcription factor Sep1): sep1delta (deletion, cell growth assay) PMID:37787768
- set1: set1delta (deletion, cell growth assay) PMID:37787768
- set3: set3delta (deletion, cell growth assay) PMID:37787768
- sfh1: sfh1-7 (amino_acid_mutation, Not assayed or wild type, cell growth assay) PMID:30155942; sfh1-13 (amino_acid_mutation, Not assayed or wild type, cell growth assay) PMID:30155942
- sfp1: sfp1delta (deletion, cell growth assay) PMID:37787768
- sft2 (transport protein Sft2): sft2delta (deletion, cell growth assay) PMID:37787768
- sgf11: sgf11delta (deletion, cell growth assay) PMID:37787768
- sgp1: sgp1delta (deletion, cell growth assay) PMID:37787768
- shd1: shd1delta (deletion, cell growth assay) PMID:34984977; shd1delta (deletion, cell viability assay) PMID:34984977; shd1delta (deletion, cell growth assay) PMID:37787768
- shm1 (serine hydroxymethyltransferase): shm1delta (deletion, cell growth assay) PMID:37787768
- sib2: sib2delta (deletion, cell growth assay) PMID:37787768
- sin1: sin1delta (deletion, cell growth assay) PMID:37787768; sin1delta (deletion, cell growth assay) PMID:10428959
- sip1: sip1delta (deletion, cell growth assay) PMID:37787768
- ski3: ski3delta (deletion, cell growth assay) PMID:37787768
- sls1: sls1delta (deletion, cell growth assay) PMID:37787768
- smd3: smd3delta (deletion, cell growth assay) PMID:37787768
- smp4 (protein Smp4): smp4delta (deletion, cell growth assay) PMID:37787768
- snf5 (SWI/SNF complex subunit Snf5): snf5delta (deletion, cell growth assay) PMID:37787768
- sno1: sno1delta (deletion, cell growth assay) PMID:37787768
- snr1: snr1delta (deletion, cell growth assay) PMID:37787768
- snt1: snt1delta (deletion, cell growth assay) PMID:37787768
- snz1: snz1delta (deletion, cell growth assay) PMID:37787768
- sod2 (manganese superoxide dismutase): sod2delta (deletion, cell growth assay) PMID:37787768
- sod22: sod22delta (deletion, cell growth assay) PMID:37787768
- spc1: spc1delta (deletion, cell growth assay) PMID:37787768
- spc19 (DASH complex subunit Spc19): spc19delta (deletion, cell growth assay) PMID:37787768
- spc2: spc2delta (deletion, cell growth assay) PMID:37787768
- spc34: spc34delta (deletion, cell growth assay) PMID:37787768; spc34delta (deletion, cell growth assay) PMID:16079915
- spe1: spe1delta (deletion, cell growth assay) PMID:37787768
- spe2: spe2delta (deletion, cell growth assay) PMID:37787768
- spf1: spf1delta (deletion, cell growth assay) PMID:37787768
- spf31: spf31delta (deletion, cell growth assay) PMID:37787768
- spk1: spk1delta (deletion, cell growth assay) PMID:15821139
- spn4: spn4delta (deletion, cell growth assay) PMID:37787768
- spo4: spo4delta (deletion, cell growth assay) PMID:15821139
- spo5: spo5delta (deletion, cell growth assay) PMID:37787768
- spo9: spo9delta (deletion, cell growth assay) PMID:37787768
- SPOM_SPAC1039.08 (serine acetyltransferase): soa1delta (deletion, cell growth assay) PMID:37787768
- SPOM_SPAC13C5.05C: SPAC13C5.05cdelta (deletion, cell growth assay) PMID:37787768
- SPOM_SPAC16A10.03C: SPAC16A10.03cdelta (deletion, cell growth assay) PMID:37787768
- SPOM_SPAC16E8.13: SPAC16E8.13delta (deletion, cell growth assay) PMID:37787768
- SPOM_SPAC1805.14: SPAC1805.14delta (deletion, cell growth assay) PMID:37787768
- SPOM_SPAC1805.16C: SPAC1805.16cdelta (deletion, cell growth assay) PMID:37787768
- SPOM_SPAC186.07C: SPAC186.07cdelta (deletion, cell growth assay) PMID:37787768
- SPOM_SPAC19B12.07C (zinc finger protein): SPAC19B12.07cdelta (deletion, cell viability assay) PMID:34984977
- SPOM_SPAC1B3.20: SPAC1B3.20delta (deletion, cell growth assay) PMID:37787768
- SPOM_SPAC1F12.10C: SPAC1F12.10cdelta (deletion, cell growth assay) PMID:37787768
- SPOM_SPAC227.17C: rea1delta (deletion, cell growth assay) PMID:37787768
- SPOM_SPAC23G3.05C: rax1delta (deletion, cell viability assay) PMID:34984977
- SPOM_SPAC26F1.08C: SPAC26F1.08cdelta (deletion, cell growth assay) PMID:37787768
- SPOM_SPAC27E2.01 (glycosyl hydrolase family 13 protein): SPAC27E2.01delta (deletion, cell growth assay) PMID:37787768
- SPOM_SPAC27E2.03C: ola1delta (deletion, cell growth assay) PMID:37787768
- SPOM_SPAC27E2.11C: SPAC27E2.11cdelta (deletion, cell growth assay) PMID:37787768
- SPOM_SPAC30C2.08: SPAC30C2.08delta (deletion, cell growth assay) PMID:37787768
- SPOM_SPAC3C7.04: SPAC3C7.04delta (deletion, cell growth assay) PMID:37787768
- SPOM_SPAC3G6.05: mpv17delta (deletion, cell growth assay) PMID:37787768
- SPOM_SPAC56E4.03: SPAC56E4.03delta (deletion, cell growth assay) PMID:37787768
- SPOM_SPAC607.02C: SPAC607.02cdelta (deletion, cell growth assay) PMID:37787768
- SPOM_SPAC644.13C: yip4delta (deletion, cell growth assay) PMID:37787768
- SPOM_SPAC694.02: SPAC694.02delta (deletion, cell viability assay) PMID:34984977
- SPOM_SPAC6F6.13C: SPAC6F6.13cdelta (deletion, cell growth assay) PMID:37787768
- SPOM_SPAC7D4.13C: SPAC7D4.13cdelta (deletion, cell growth assay) PMID:37787768
- SPOM_SPAC824.09C (GTPase-activating protein): age1delta (deletion, cell growth assay) PMID:37787768
- SPOM_SPAC8E11.05C: laa2delta (deletion, cell growth assay) PMID:37787768
- SPOM_SPAC9.02C: SPAC9.02cdelta (deletion, cell growth assay) PMID:37787768
- SPOM_SPAC9G1.07: SPAC9G1.07delta (deletion, cell growth assay) PMID:37787768
- SPOM_SPAP27G11.12 (uncharacterized protein): hid3delta (deletion, cell growth assay) PMID:37787768
- SPOM_SPAP27G11.14C: SPAP27G11.14cdelta (deletion, cell growth assay) PMID:37787768
- SPOM_SPAP8A3.07C: aro3delta (deletion, cell growth assay) PMID:37787768
- SPOM_SPBC1198.03C: SPBC1198.03cdelta (deletion, cell growth assay) PMID:37787768
- SPOM_SPBC12D12.05C: SPBC12D12.05cdelta (deletion, cell growth assay) PMID:37787768
- SPOM_SPBC13E7.07: SPBC13E7.07delta (deletion, cell growth assay) PMID:37787768
- SPOM_SPBC1604.03C: SPBC1604.03cdelta (deletion, cell growth assay) PMID:37787768
- SPOM_SPBC16C6.01C: SPBC16C6.01cdelta (deletion, cell viability assay) PMID:34984977
- SPOM_SPBC16E9.02C: SPBC16E9.02cdelta (deletion, cell growth assay) PMID:37787768
- SPOM_SPBC16G5.06: SPBC16G5.06delta (deletion, cell growth assay) PMID:37787768
- SPOM_SPBC16H5.08C: SPBC16H5.08cdelta (deletion, cell growth assay) PMID:37787768
- SPOM_SPBC1703.13C: mir1delta (deletion, cell growth assay) PMID:37787768
- SPOM_SPBC1778.07 (carnosine N-methyltransferase): SPBC1778.07delta (deletion, cell viability assay) PMID:34984977
- SPOM_SPBC17A3.05C: SPBC17A3.05cdelta (deletion, cell growth assay) PMID:37787768
- SPOM_SPBC17A3.06: SPBC17A3.06delta (deletion, cell growth assay) PMID:37787768
- SPOM_SPBC1861.05: SPBC1861.05delta (deletion, cell growth assay) PMID:37787768
- SPOM_SPBC18E5.08: SPBC18E5.08delta (deletion, cell growth assay) PMID:37787768
- SPOM_SPBC18E5.14C: SPBC18E5.14cdelta (deletion, cell growth assay) PMID:37787768
- SPOM_SPBC1921.04C: SPBC1921.04cdelta (deletion, cell growth assay) PMID:37787768
- SPOM_SPBC21.03C: SPBC21.03cdelta (deletion, cell viability assay) PMID:34984977
- SPOM_SPBC21B10.15: SPBC21B10.15delta (deletion, cell growth assay) PMID:37787768
- SPOM_SPBC23G7.10C: SPBC23G7.10cdelta (deletion, cell growth assay) PMID:37787768
- SPOM_SPBC25B2.03: SPBC25B2.03delta (deletion, cell growth assay) PMID:37787768
- SPOM_SPBC365.16: SPBC365.16delta (deletion, cell growth assay) PMID:37787768
- SPOM_SPBC4B4.12C: SPBC4B4.12cdelta (deletion, cell growth assay) PMID:37787768
- SPOM_SPBC530.11C: SPBC530.11cdelta (deletion, cell growth assay) PMID:37787768
- SPOM_SPBC577.11: SPBC577.11delta (deletion, cell growth assay) PMID:37787768
- SPOM_SPBC651.04: SPBC651.04delta (deletion, cell growth assay) PMID:37787768
- SPOM_SPBC713.07C: SPBC713.07cdelta (deletion, cell growth assay) PMID:37787768
- SPOM_SPBP23A10.17: SPBP23A10.17delta (deletion, cell growth assay) PMID:37787768
- SPOM_SPBPB10D8.04C: ssu1delta (deletion, cell growth assay) PMID:37787768
- SPOM_SPBPB10D8.07C: ssu4delta (deletion, cell growth assay) PMID:37787768
- SPOM_SPCC1020.07: SPCC1020.07delta (deletion, cell growth assay) PMID:37787768
- SPOM_SPCC1620.12C: SPCC1620.12cdelta (deletion, cell growth assay) PMID:37787768
- SPOM_SPCC1672.11C: SPCC1672.11cdelta (deletion, cell growth assay) PMID:37787768
- SPOM_SPCC16A11.03C: SPCC16A11.03cdelta (deletion, cell growth assay) PMID:37787768
- SPOM_SPCC320.03: rgt1delta (deletion, cell growth assay) PMID:34984977
- SPOM_SPCC553.12C: SPCC553.12cdelta (deletion, cell growth assay) PMID:37787768
- SPOM_SPCC594.02C: SPCC594.02cdelta (deletion, cell growth assay) PMID:37787768
- SPOM_SPCC594.04C: SPCC594.04cdelta (deletion, cell growth assay) PMID:37787768
- SPOM_SPCC613.03: ssp120delta (deletion, cell growth assay) PMID:34984977; ssp120delta (deletion, cell growth assay) PMID:37787768; ssp120delta (deletion, cell growth assay) PMID:41203586
- SPOM_SPCC63.06: wdr89delta (deletion, cell growth assay) PMID:34984977; wdr89delta (deletion, cell viability assay) PMID:34984977
- SPOM_SPCC757.13: SPCC757.13delta (deletion, cell growth assay) PMID:37787768
- SPOM_SPCC794.15: SPCC794.15delta (deletion, cell growth assay) PMID:37787768
- SPOM_SPCC794.16: SPCC794.16delta (deletion, cell growth assay) PMID:37787768
- SPOM_SPCC825.01: SPCC825.01delta (deletion, cell growth assay) PMID:37787768
- SPOM_SPNCRNA.1064: SPNCRNA.1064+ (wild_type, Overexpression, cell growth assay) PMID:34984977
- SPOM_SPNCRNA.1122: SPNCRNA.1122delta (deletion, cell viability assay) PMID:34984977
- SPOM_SPNCRNA.1125: SPNCRNA.1125+ (wild_type, Overexpression, cell growth assay) PMID:34984977
- SPOM_SPNCRNA.1306: SPNCRNA.1306+ (wild_type, Overexpression, cell growth assay) PMID:34984977
- SPOM_SPNCRNA.1443: SPNCRNA.1443+ (wild_type, Overexpression, cell growth assay) PMID:34984977
- SPOM_SPNCRNA.1501: SPNCRNA.1501(1098-2471) (partial_nucleotide_deletion, Overexpression, cell growth assay) PMID:34984977
- SPOM_SPNCRNA.1559: SPNCRNA.1559(365-735) (partial_nucleotide_deletion, Overexpression, cell growth assay) PMID:34984977; SPNCRNA.1559+ (wild_type, Overexpression, cell growth assay) PMID:34984977
- SPOM_SPNCRNA.1624: SPNCRNA.1624+ (wild_type, Overexpression, cell growth assay) PMID:34984977; SPNCRNA.1624(15-1422) (partial_nucleotide_deletion, Overexpression, cell growth assay) PMID:34984977
- SPOM_SPNCRNA.175 (ncRNA): SPNCRNA.175+ (wild_type, Overexpression, cell growth assay) PMID:34984977
- SPOM_SPNCRNA.189: SPNCRNA.189delta (deletion, cell viability assay) PMID:34984977
- SPOM_SPNCRNA.335: SPNCRNA.335+ (wild_type, Overexpression, cell growth assay) PMID:34984977
- SPOM_SPNCRNA.348: SPNCRNA.348+ (wild_type, Overexpression, cell growth assay) PMID:34984977
- SPOM_SPNCRNA.352: SPNCRNA.352+ (wild_type, Overexpression, cell growth assay) PMID:34984977
- SPOM_SPNCRNA.377: SPNCRNA.377+ (wild_type, Overexpression, cell growth assay) PMID:34984977
- SPOM_SPNCRNA.399: SPNCRNA.399+ (wild_type, Overexpression, cell growth assay) PMID:34984977
- SPOM_SPNCRNA.412: SPNCRNA.412+ (wild_type, Overexpression, cell growth assay) PMID:34984977
- SPOM_SPNCRNA.421: SPNCRNA.421+ (wild_type, Overexpression, cell growth assay) PMID:34984977
- SPOM_SPNCRNA.738 (ncRNA): SPNCRNA.738+ (wild_type, Overexpression, cell growth assay) PMID:34984977
- SPOM_SPNCRNA.941: SPNCRNA.236delta145-922 (partial_nucleotide_deletion, cell growth assay) PMID:34984977
- SPOM_SPNCRNA.989: SPNCRNA.989delta (deletion, cell viability assay) PMID:34984977
- SPOM_SPNCRNA.996: SPNCRNA.996delta (deletion, cell viability assay) PMID:34984977
- spt3: spt3delta (deletion, cell growth assay) PMID:21642955
- spt7: spt7delta (deletion, cell growth assay) PMID:21642955
- spt8: sep9-307 (partial_nucleotide_deletion, Not assayed or wild type, cell growth assay) PMID:10392445
- srb11: srb11delta (deletion, cell growth assay) PMID:37787768
- srk1: srk1delta (deletion, cell growth assay) PMID:15821139; srk1delta (deletion, cell growth assay) PMID:37787768
- srm1: srm1delta (deletion, cell growth assay) PMID:37787768
- sro7 (Lgl family protein): sro7delta (deletion, cell growth assay) PMID:37787768
- srp40: srp40delta (deletion, cell growth assay) PMID:37787768
- ssn6 (transcriptional corepressor Ssn6): ssn6delta (deletion, cell growth assay) PMID:37787768
- ssp1: ssp1delta (deletion, cell growth assay) PMID:15821139; ssp1delta (deletion, cell growth assay) PMID:28515144
- ssp2: ssp2-T189A (amino_acid_mutation, Not assayed or wild type, cell growth assay) PMID:28515144; ssp2delta (deletion, cell growth assay) PMID:37787768; ssp2delta (deletion, cell growth assay) PMID:28515144
- ssr3: ssr3delta (deletion, cell growth assay) PMID:37787768
- ssr4: ssr4delta (deletion, cell growth assay) PMID:37787768
- sst2: sst2delta (deletion, cell growth assay) PMID:37787768
- sst4: sst4delta (deletion, cell growth assay) PMID:37787768; sst4delta (deletion, cell growth assay) PMID:29856841
- sst6 (ESCRT I complex subunit Vps23): sst6delta (deletion, cell growth assay) PMID:37787768
- ssu72: ssu72delta (deletion, cell growth assay) PMID:37787768
- stc1: stc1delta (deletion, cell growth assay) PMID:37787768
- ste20: ste20delta (deletion, cell growth assay) PMID:37787768
- sti1: sti1delta (deletion, cell growth assay) PMID:37787768
- sty1: sty1delta (deletion, cell growth assay) PMID:15821139; sty1delta (deletion, cell growth assay) PMID:27756188; sty1-A2 (unknown, Not assayed or wild type, cell growth assay) PMID:19076239
- sua1: sua1delta (deletion, cell growth assay) PMID:37787768
- sur2: sur2-L1 (amino_acid_mutation, Not assayed or wild type, cell growth assay) PMID:34114004; sur2delta (deletion, cell growth assay) PMID:34114004
- sus1 (SAGA complex deubiquitinating submodule subunit, TREX complex subunit Sus1): sus1delta (deletion, cell growth assay) PMID:37787768
- sut1: sut1delta (deletion, cell growth assay) PMID:37787768
- svf1: svf1delta (deletion, cell growth assay) PMID:37787768
- svp26: svp26delta (deletion, cell growth assay) PMID:37787768
- swc2: swc2delta (deletion, cell growth assay) PMID:37787768
- swc5 (Swr1 complex subunit Swc5): swc5delta (deletion, cell growth assay) PMID:37787768
- swd22: swd22delta (deletion, cell growth assay) PMID:37787768
- swd3: swd3delta (deletion, cell growth assay) PMID:37787768
- swr1: swr1delta (deletion, cell growth assay) PMID:37787768
- sxa1: sxa1delta (deletion, cell growth assay) PMID:37787768
- tah18: tah18delta (deletion, cell growth assay) PMID:37787768
- tam6: dmo2delta (deletion, cell growth assay) PMID:37787768
- tas3: tas3delta (deletion, cell growth assay) PMID:37787768
- tco89: tco89delta (deletion, cell viability assay) PMID:34984977
- tdh1: tdh1delta (deletion, cell growth assay) PMID:37787768
- tea1: tea1delta (deletion, cell growth assay) PMID:37787768
- tfg3: tfg3delta (deletion, cell growth assay) PMID:15616156
- tfs1: tfs1delta (deletion, cell viability assay) PMID:34984977
- thf1: thf1delta (deletion, cell growth assay) PMID:37787768
- thi1: thi1delta (deletion, cell growth assay) PMID:37787768
- thi201: thi201delta (deletion, cell growth assay) PMID:37787768
- thi4: thi4delta (deletion, cell growth assay) PMID:37787768
- tho3: tho3delta (deletion, cell growth assay) PMID:37787768
- tho5: tho5delta (deletion, cell growth assay) PMID:37787768
- tho7: tho7delta (deletion, cell growth assay) PMID:37787768
- tif308: tif308delta (deletion, cell growth assay) PMID:34984977
- tif310: tif310delta (deletion, cell growth assay) PMID:34984977
- tim18 (TIM22 inner membrane protein import complex and succinate dehydrogenase (SDH) anchor subunit Tim18): sdh4delta (deletion, cell growth assay) PMID:37787768
- tip41: tip41delta (deletion, cell growth assay) PMID:37787768
- tit1: tit1delta (deletion, cell growth assay) PMID:37787768
- tlg2: tlg2delta (deletion, cell growth assay) PMID:37787768
- tma22: tma22delta (deletion, cell growth assay) PMID:37787768
- tma23: tma23delta (deletion, cell growth assay) PMID:37787768
- toe1: toe1delta (deletion, cell growth assay) PMID:37787768
- tom7: tom7delta (deletion, cell growth assay) PMID:37787768
- tor1 (TORC2 serine/threonine protein kinase Tor1): tor1delta (deletion, cell growth assay) PMID:37787768
- tpp1: tpp1delta (deletion, cell growth assay) PMID:37787768
- tpr1: tpr1delta (deletion, cell growth assay) PMID:37787768
- tra1 (SAGA complex, phosphatidylinositol pseudokinase subunit Tra1): tra1delta (deletion, cell growth assay) PMID:37787768
- trm5: trm5delta (deletion, cell growth assay) PMID:37787768
- trm61: trm61delta (deletion, cell growth assay) PMID:37787768
- trm734: trm734delta (deletion, cell growth assay) PMID:37787768
- trp1322: trp1322delta (deletion, cell growth assay) PMID:37787768
- trs8502: trs8502delta (deletion, cell growth assay) PMID:37787768
- trx1 (thioredoxin Trx1): trx1delta (deletion, cell growth assay) PMID:37787768
- trx2: trx2delta (deletion, cell growth assay) PMID:37787768
- tsc1: tsc1delta (deletion, cell growth assay) PMID:37787768
- tsr401: tsr401delta (deletion, cell growth assay) PMID:37787768
- tup12: tup12delta (deletion, cell growth assay) PMID:37787768
- uba42: uba42delta (deletion, cell growth assay) PMID:37787768
- ubc12 (NEDD8-conjugating enzyme Ubc12): ubc12delta (deletion, cell growth assay) PMID:37787768
- ubi1 (ubiquitin-60S ribosomal protein L40 fusion protein): ubi1delta (deletion, cell growth assay) PMID:37787768
- ubp16: ubp16delta (deletion, cell growth assay) PMID:37787768
- ubp2: ubp2delta (deletion, cell growth assay) PMID:37787768
- ubp3: ubp3delta (deletion, cell growth assay) PMID:37787768
- ubp8: ubp8delta (deletion, cell growth assay) PMID:37787768
- ubr1: ubr1delta (deletion, cell growth assay) PMID:37787768
- ucp6: ucp6delta (deletion, cell growth assay) PMID:37787768
- uge1 (UDP-glucose 4-epimerase Uge1): uge1delta (deletion, cell growth assay) PMID:37787768
- upf3: upf3delta (deletion, cell growth assay) PMID:37787768
- ura1: ura1delta (deletion, cell growth assay) PMID:37787768
- ura2: ura2delta (deletion, cell growth assay) PMID:37787768
- ura5: ura5delta (deletion, cell growth assay) PMID:37787768
- uri1: uri1delta (deletion, cell growth assay) PMID:37787768
- utp502: utp502delta (deletion, cell growth assay) PMID:37787768
- vas2: vas2delta (deletion, cell growth assay) PMID:37787768
- vma21: vma21delta (deletion, cell growth assay) PMID:25552606
- vps1: vps1delta (deletion, cell growth assay) PMID:37787768
- vps11: vps11delta (deletion, cell growth assay) PMID:37787768
- vps15: vps15delta (deletion, cell growth assay) PMID:15821139; vps15delta (deletion, cell growth assay) PMID:25552606
- vps17: vps17delta (deletion, cell growth assay) PMID:37787768; vps17delta (deletion, cell growth assay) PMID:15189449
- vps20: vps20delta (deletion, cell growth assay) PMID:37787768; vps20delta (deletion, cell growth assay) PMID:29856841
- vps25: vps25delta (deletion, cell growth assay) PMID:37787768; vps25delta (deletion, cell growth assay) PMID:29856841
- vps26: vps26delta (deletion, cell growth assay) PMID:37787768
- vps28: vps28delta (deletion, cell growth assay) PMID:37787768
- vps29: vps29delta (deletion, cell growth assay) PMID:37787768; vps29delta (deletion, cell growth assay) PMID:15189449
- vps3: vps3delta (deletion, cell growth assay) PMID:37787768
- vps32 (ESCRT-III subunit protein Vps32): vps32delta (deletion, cell growth assay) PMID:29856841
- vps35: vps35delta (deletion, cell growth assay) PMID:37787768; vps35delta (deletion, cell growth assay) PMID:15189449
- vps36: vps36delta (deletion, cell growth assay) PMID:37787768
- vps38: vps38delta (deletion, cell growth assay) PMID:37787768
- vps41 (HOPS complex subunit Vps41): vps41delta (deletion, cell growth assay) PMID:37787768
- vps45: vps45delta (deletion, cell growth assay) PMID:37787768
- vps5 (retromer complex subunit Vps5): vps5delta (deletion, cell growth assay) PMID:15189449
- vps66: vps66delta (deletion, cell growth assay) PMID:37787768
- vps68: vps68delta (deletion, cell growth assay) PMID:37787768
- vps71: vps71delta (deletion, cell growth assay) PMID:37787768
- vps8: vps8delta (deletion, cell growth assay) PMID:37787768
- vps901: vps901delta (deletion, cell growth assay) PMID:37787768
- vtc4: vtc4delta (deletion, cell growth assay) PMID:37787768
- wdr44: wdr44delta (deletion, cell growth assay) PMID:37787768
- wdr7: wdr7delta (deletion, cell viability assay) PMID:34984977
- wee1: wee1delta (deletion, cell growth assay) PMID:15821139
- win1: win1delta (deletion, cell growth assay) PMID:15821139; win1delta (deletion, cell growth assay) PMID:37787768
- wis1: wis1delta (deletion, cell viability assay) PMID:34984977; wis1delta (deletion, cell growth assay) PMID:15821139; wis1delta (deletion, cell growth assay) PMID:37787768; 2 more
- wis4: wis4delta (deletion, cell growth assay) PMID:15821139; wis4delta (deletion, cell growth assay) PMID:37787768
- wsp1: wsp1delta (deletion, cell growth assay) PMID:37787768; wsp1delta (deletion, cell growth assay) PMID:16087707
- yam8 (plasma membrane stretch-activated calcium ion channel Yam8): yam8delta (deletion, cell growth assay) PMID:37787768
- yar1: yar1delta (deletion, cell growth assay) PMID:37787768
- yip5: yip5delta (deletion, cell growth assay) PMID:37787768
- yme1: yme1delta (deletion, cell growth assay) PMID:37787768
- ypa1: ypa1delta (deletion, cell growth assay) PMID:37787768
- yps1: yps1delta (deletion, cell growth assay) PMID:37787768
- ypt7: ypt7delta (deletion, cell growth assay) PMID:37787768
- zip1: zip1delta (deletion, cell growth assay) PMID:37787768
- zrg17: zrg17delta (deletion, cell growth assay) PMID:37787768
- zrt1: zrt1delta (deletion, cell growth assay) PMID:37787768
